# GO0050660 flavin adenine dinucleotide binding

Organism: Homo sapiens
Source: miEAA, miRWalk GO mature

microRNAs (66):
- hsa-miR-324-3p
- hsa-miR-26b-5p
- hsa-miR-7-5p
- hsa-miR-423-5p
- hsa-miR-132-3p
- hsa-miR-877-3p
- hsa-miR-18a-3p
- hsa-let-7b-5p
- hsa-miR-18a-5p
- hsa-miR-19b-3p
- hsa-miR-9-5p
- hsa-miR-92a-3p
- hsa-miR-504-5p
- hsa-miR-16-5p
- hsa-miR-106b-3p
- hsa-miR-671-5p
- hsa-miR-186-5p
- hsa-miR-222-3p
- hsa-miR-503-5p
- hsa-miR-128-3p
- hsa-miR-500a-5p
- hsa-miR-106a-5p
- hsa-miR-182-5p
- hsa-miR-744-5p
- hsa-miR-30c-5p
- hsa-miR-24-3p
- hsa-miR-17-5p
- hsa-miR-760
- hsa-miR-125b-5p
- hsa-miR-192-5p
- hsa-miR-210-3p
- hsa-miR-26a-5p
- hsa-miR-17-3p
- hsa-miR-140-3p
- hsa-miR-106b-5p
- hsa-miR-25-3p
- hsa-miR-1-3p
- hsa-miR-148b-3p
- hsa-miR-183-5p
- hsa-let-7a-5p
- hsa-miR-296-3p
- hsa-miR-373-3p
- hsa-miR-100-5p
- hsa-miR-137-3p
- hsa-miR-124-3p
- hsa-miR-484
- hsa-miR-320a-3p
- hsa-miR-98-5p
- hsa-miR-421
- hsa-miR-335-5p
- hsa-miR-92b-5p
- hsa-miR-30a-5p
- hsa-miR-215-5p
- hsa-miR-22-3p
- hsa-miR-31-3p
- hsa-miR-615-3p
- hsa-miR-99a-5p
- hsa-miR-378a-3p
- hsa-let-7e-5p
- hsa-miR-93-5p
- hsa-miR-193b-3p
- hsa-miR-33a-5p
- hsa-miR-155-5p
- hsa-miR-15b-5p
- hsa-miR-34a-5p
- hsa-miR-23b-3p
